# chr12

Organism: Homo sapiens
Source: Enrichr library Chromosome Location hg19
Set type: genes lying in a chromosome band
Resource: http://hgdownload.cse.ucsc.edu/downloads.html

Genes (1350):
FGD4, APAF1, ZNF26, SMIM10L1, MIR135A2, LOC105369632, TAS2R20, LINC02402, ARL6IP4, VPS29, STAT2, AGAP2, PCBP2, FLJ13224, RIC8B, KRT72, TMCC3, TRPV4, ALG10B, LOC101929162, OR6C6, SFSWAP, ARL1, PTPRO, DTX3,
PRH1-TAS2R14, REP15, MMAB, TAS2R14, PPP1CC, FERRY3, PDE3A, DDN, APPL2, MIR4304, LOC101929549, GPR84, KMT5A, ALKBH2, GALNT8, MMP17, LOC105370068, LIMA1, LUM, DDX23, HOXC6, CD163L1, LOC102724421, DIABLO, LOC100288798,
SLC39A5, IKBIP, C12orf76, MARCHF9, TRHDE-AS1, GLYCAM1, TAS2R43, LOC100506691, RHOF, C12orf56, KLRC3, BCDIN3D-AS1, YBX3, BICDL1, GLIPR1L2, KCNC2, NFE2, EEA1, RNF41, CAPS2, SP1, MYF5, IFNG-AS1, LOC100240734, MYO1A,
LINC00937, NELL2, SNORD59A, OR6C2, DNM1L, ADGRD1, SMCO3, LOC105369911, CSAD, LINC02388, POLE, RAB35, ZNF268, PZP2P, LINC02415, FAM66C, ERBB3, M6PR, MIR614, RAB3IP, LINC01559, KRT1, DCN, PRPH, NTN4,
NACA, ING4, KCNJ8, YAF2, ZNF705A, ORAI1, BEST3, GTSF1, PPFIA2-AS1, PAWR, SLC26A10P, ARPC3, CASC18, NUP107, KRT8, SLC61A1, KRT79, LOC643339, DDIT3, FBXW8, DDX11, SOCS2, FGD6, ANO6, FAM138D,
LINC01252, ETFRF1, CCDC63, MIR6762, NPFF, MIR616, HELB, KRT87P, EP400, KRT80, OR7E47P, STAC3, KLRC4-KLRK1, MIR4419B, LINC02458, RFX4, DAZAP2, TRIAP1, NOS1, SMAGP, LOC105369595, MAP1LC3B2, IAPP, TCP11L2, LRP6,
P3H3, FAM222A, RILPL2, DCTN2, NEMP1, GOLT1B, TFCP2, DPY19L2, TESC, LOC102724020, KRT74, METTL25, DNAJC14, PLXNC1, LINC00477, RERG-AS1, BMAL2, MGST1, FKBP4, NANOGNB, DYRK2, C12orf57, RPSAP52, TPCN1, PPM1H,
FAM216A, MYBPC1, PA2G4, CLEC2A, KRT7, WNK1, MRPL42, MIR4701, SNORA49, LRIG3, NAV3, HOTAIR, KRT83, NDUFA12, CEP83, MIR4698, LOC642846, SNORD59B, PARP11, PRR4, SLC48A1, PPHLN1, UQCC6, MIR548C, RACGAP1,
PTPRR, SOX5-AS1, PFKM, DNAI7, CMKLR1, RASAL1, RARG, LOC728739, CD69, CNPY2, MIR7641-2, RAB5B, LOC100287944, IFNG, MIR4495, LOC100507065, LOC728715, LETMD1, ZCRB1, LOC105369971, XLOC_009911, LRCOL1, OVCH1-AS1, NUDT4B, VEZT,
EPS8, LINC02422, MFAP5, GRIN2B, MIR3198-2, BHLHE41, CLIP1, NR1H4, FICD, IKZF4, R3HDM2, ABCC9, TNFRSF1A, SOCS2-AS1, TMTC1, NCKAP5L, GLIPR1L1, SPIC, RPH3A, KRT6B, SCARNA10, LINC00508, SMCO2, TWF1, ANAPC5,
MIR3657, KRT6A, KDM5A, CCND2-AS1, GAPDH, ANO4, FBXO21, TMEM132C, TCHP, SPRING1, PWP1, PIK3C2G, LINC00943, GOLGA3, ANKRD13A, HOXC11, WSB2, MIR1244-1, ERP27, HVCN1, KRT18, FAM186A, POC1B-GALNT4, P2RX7, MAP3K12,
AKAP3, LINC02426, TBX3, LOC100652999, HOXC9, LOC101593348, COXFA4L2, DYNLL1, GNS, CLEC12B, AVPR1A, MIR3974, ITFG2, LOC102724050, PLCZ1, ACVRL1, PTPRQ, MIR7106, FAIM2, RNF34, LINC02369, SCYL2, RASSF8, PCED1B, HAL,
CLEC7A, TAC3, TAS2R50, IRAG2, TMBIM4, DSTNP2, COPZ1, CUX2, TPH2, GIT2, YEATS4, CCDC60, LOC101927583, ASCL1, KRR1, FOXN4, SKP1P2, MIR4496, CACNB3, KLRB1, PLBD1-AS1, SUDS3, APOBEC1, SLC4A8, LINC01486,
CREBL2, CCDC62, LOC574538, CABP1, C12orf43, TMT1B, KRT2, ETV6, ALX1, LOH12CR2, RITA1, STRAP, SH2B3, BLTP3B, LINC02444, CACNA2D4, SAXO6, UBC, IL26, POP5, SLC8B1, HNF1A-AS1, LAG3, TXNRD1, LOC105370024,
MARS1, MIR920, NCKAP1L, PGAM5, ERGIC2, TMEM132D-AS1, SDR9C7, LINC02412, GYS2, TMPO, OSBPL8, LOC100049716, MIR4700, LINC00940, FAM186B, TBC1D15, LINC01089, TPI1, PMCH, C3AR1, LRRIQ1, TSPAN19, LRRC23, HOXC-AS1, SCARNA12,
SCNN1A, ARF3, LOC101927415, ADAM1A, BCDIN3D, PAN2, NTS, TBK1, DERA, LOC105369879, PEBP1, ANP32D, SLCO1B7, MIR492, MIR7107, LOC645485, FGF6, MIR1302-1, MANSC4, FAABTP, C1R, MRS2P2, PRB4, PTMS, ANKLE2,
USP44, PHLDA1, GDF11, ZCCHC8, RASSF3, SLC6A12, LINC01465, MIR8072, CLEC4C, UNC119B, KIF5A, NRAV, POLR3B, GXYLT1, KLHL42, LOC100507424, ADGRD1-AS1, AMHR2, GOLGA2P5, SSH1, GCN1, KLRC2, PRR13, THAP2, LOC100506844,
SNORA2A, BLOC1S1-RDH5, COL2A1, MIR1291, TUBA1B, ATXN7L3B, LOC101928030, OLR1, HOXC13, DDX55, MIR200C, NINJ2, LYLDT1, CPSF6, KRT19P2, TMTC3, PMEL, RAPGEF3, LMBR1L, SLC15A4, STX2, MIR1244-3, LINC02370, VPS33A, LINC02418,
GLI1, PAH, MKRN9P, ITGB7, PPFIA2, OR10AD1, SOAT2, SART3, CLEC1B, TCTN1, MIR148B, COQ10A, LOC101927267, TAS2R19, ADAMTS20, SNORA120, C1QL4, MIR6880, LOC100506314, ADIPOR2, LMNTD1, LINC02453, LINC00944, MIR6763, SLCO1B3,
MIR6505, KLRG1, CHST11, MIR619, LOC101928617, SPATS2, KRT4, LOC101929384, RBP5, MYRFL, LINC00612, MIR1178, EID3, OR2AP1, PIP4K2C, ACSM4, OR10P1, GLT1D1, APOF, MIR4302, DNAH10, KLRF2, MIR7851, OS9, CACNA1C-AS2,
MIR615, PITPNM2-AS1, NUP37, RSRC2, TAS2R46, PLEKHA8P1, KRT82, COQ5, CRACR2A, ITPR2, MED21, LINC02421, ATG101, RACGAP1P1, TSPAN8, ITGA5, TMEM132B, PRANCR, A2M, DCD, PXMP2, LINC01498, CLEC2B, DYRK4, MPHOSPH9,
LACRT, PLEKHG7, DIP2B, HCAR2, KRT85, LINC02470, ANKRD33, RHNO1, CDK2, CD9, LINC00942, KNTC1, INHBC, ANAPC7, MIR3652, LINC02443, SETD1B, HSD17B6, RPL13AP20, IRAK3, SLC41A2, LOC100335030, CFAP73, SNRNP35, RASSF8-AS1,
ACADS, LOC101927318, HNRNPA1P10, POC1B-AS1, GUCY2C, BORCS5, SLC38A1, KLRA1P, LLPH, TAPBPL, PLBD2, FIGNL2, OTOGL, POU6F1, LOC100130075, C12orf42, NAP1L1, TMEM106C, MIR3612, NRIP2, RPL6, VDR, SYT1, LINC02401, MIR6761,
SLC35E3, ATP2B1, MIR5700, ATF7, ATN1, SLC6A13, USP15, CMAS, NEUROD4, LDHB, HNF1A, MVK, WSCD2, BCAT1, MIR200CHG, ATF1, AMN1, LINC02347, LTBR, YARS2, DRC10, OR6C76, STYK1, LPAR5, RAP1B,
PDE6H, LHX5-AS1, LOC283440, CD63, ATP2B1-AS1, LOC101928441, KRT5, TAS2R13, CYP27B1, THRIL, LOC105369747, RPL41, ITFG2-AS1, LALBA, ELK3, LOC100506125, MIR3913-1, IL23A, ATP23, ORMDL2, TMT1A, LINC02392, MIR4303, GPR162, LINC00987,
NDUFA9, C12orf75, MIR5188, RIMKLB, LEMD3, FGF23, CPM, CACNA1C-AS1, FOXM1, ZDHHC17, ZNF385A, TBX5, TSPAN11, ZNF384, LOC100506869, TESPA1, OR6C75, AACS, LINC02231, NTF3, MON2, KLRF1, AQP6, OR6C65, MIR4699,
ITGA7, FBRSL1, CS, MLEC, ADCY6, GDF3, CCDC59, SLC17A8, STK38L, KLRD1, CERS5, MYL2, PKP2, LINC02393, MIR548Z, MIR6759, IFT81, IFFO1, TESC-AS1, MUCL1, ABTB3, ATP5F1B, GTF2H3, FAM90A1, PCED1B-AS1,
WNT10B, TMEM52B, A2M-AS1, GAS2L3, PFDN5, AQP5, MIR1252, LOC105369781, MSRB3, ZC3H10, CFAP251, ARHGEF25, MCRS1, BTG1, MTRFR, MIR6757, RNY5, LMO3, ASCL4, AICDA, DHX37, ACAD10, GLT8D2, KRT73, ATXN2,
OAS3, LINC00507, CNTN1, UNG, SMARCC2, TNS2, LINC02449, GALNT6, OVCH1, HTR7P1, OR6C1, TAS2R42, LOC105369921, NCAPD2, ATP2A2, DEPDC4, NAB2, UBE2N, NCOR2, CSRP2, LOC105369945, HRK, PRH1, RAD51AP1, LOC100240735,
LOC100288778, OR8S1, AQP2, ARHGDIB, SMUG1, IGF1, MIR1244-2, SCARB1, CLECL1, XPOT, PHETA1, TDG, SLC2A13, MIR1251, EMP1, KLRK1-AS1, PIANP, RPL13P5, LINC02403, ZNF140, KANSL2, SUOX, ZBTB39, SPRYD3, CHFR,
TARBP2, LOC374443, SPPL3, HOXC8, MIR4497, OR10A7, NEDD1, RAD52, CNOT2, RLIG1, TMEM198B, PRIM1, FLJ12825, ACVR1B, KRT81, TAMALIN, FBXL14, LINC02410, BIN2, PUS1, IL22, PEX5, MIR141, FAM234B, PITPNM2,
CLEC2D, USP30-AS1, ERP29, UBE3B, ACRBP, PRMT8, STAB2, TAS2R7, HCFC2, CD163, LINC02424, PIWIL1, LINC02381, B4GALNT1, MAPKAPK5, OAS1, ESYT1, MYO1H, SDSL, IRAK4, FGFR1OP2, CDK4, RERG, SLCO1C1, DDX47,
CALCOCO1, MRPL51, H3-5, CRY1, SENP1, CCDC92, LINC02375, SDS, C12orf60, PDE1B, LINC00615, OGFOD2, SNORA70G, H4C16, LRP1-AS, CBX5, ZNF84, GPN3, BICD1, CDK2AP1, TBC1D30, LOC101928002, GSG1, RFC5, EMG1,
CCDC77, LOC645177, PRKAB1, TAOK3, MIR1228, OAS2, AMIGO2, KCNA5, MYG1, SNORA2B, MLXIP, MIP, LINC02439, RND1, LOC100996671, TIGAR, MED13L, REDIC1, KICS2, SBNO1, B4GALNT3, SYT10, CLEC1A, LINC01619, GARIN6,
RESF1, PUS7L, TSPAN31, KDM2B, DUSP16, SHMT2, DDX12P, MIR3649, KMT2D, KCNA1, ANO2, ULK1, CLEC12A-AS1, LINC00938, POC1B, ST8SIA1, VPS37B, ZNF605, SNORA2C, ZC3H11D, RILPL1, RPS26, RPAP3, DENND5B, CELA1,
LOC101928731, SPMIP11, TUBA1A, TAS2R10, LOC105369187, CLEC6A, PCBP2-OT1, HNRNPA1, METAP2, SRRM4, TMEM117, LOC105369691, CEP290, CCDC184, LOC102723544, MIR620, CAND1, DPPA3, CHD4, CKAP4, SLC38A2, PPTC7, KRT71, CHPT1, BRAP,
GALNT9, WASHC3, MAPKAPK5-AS1, PRB3, CLLU1-AS1, OR6C4, OR6C3, LPCAT3, LINC02367, TULP3, HCAR1, BRI3BP, PRKAG1, PYROXD1, NR4A1, LINC02399, ZNF10, CAPRIN2, IGFBP6, LOC105369980, DHH, LINC02874, PRB2, SLC6A15, BMAL2-AS1,
SVOP, PTGES3, CEP83-DT, RDH5, DDX51, SLC16A7, SNORA113, RNFT2, C2CD5, LOC101929058, NOC4L, NOPCHAP1, LOC100130238, SSPN, VAMP1, MIR3908, CCT2, A2ML1, LRP1, LOC100507377, GPD1, MIR548AQ, CCNT1, SNORD133, NFYB,
PLA2G1B, COPS7A, LOC100506606, KRT84, MGP, RBM19, CACNA1C, NUDT4, TMTC2, CDK17, TRHDE, ZFC3H1, PRDM4, TAFA2, MMP19, AVIL, NOP2, MIR6760, ART4, LINC02368, MIRLET7I, MORN3, ABCB9, MDM2, NABP2,
INHBE, USP5, PDZRN4, FAM222A-AS1, IPO8, PTHLH, H1-7, CLEC9A, LINC02411, CSRNP2, LINC00592, CLEC12A, HDAC7, CACNA1C-IT3, LGR5, VHRT, GNPTAB, LINC02366, LOC101928530, NECAP1, KRT7-AS, KRT77, CAMKK2, TAS2R31, OASL,
KITLG, AGAP2-AS1, MIR331, EP400P1, TMEM119, PRPF40B, LOC414300, PLEKHA5, ISCU, CCER1, DBX2, NAA25, MSI1, KCNMB4, SPX, PARPBP, HIGD1C, VWF, HPD, ERC1, KSR2, SCARNA11, LOC100506551, LINC02396, LINC02395,
MIR6125, SLC5A8, RIMBP2, MIR4494, CACNA1C-AS4, HOXC-AS3, KRT6C, TSFM, CLEC4E, KRT76, KRT78, ETNK1, SCN8A, GLTP, C12orf71, MIR196A2, DNAJC22, TRAFD1, LINC02359, FAR2, NUDT4P2, MRPS35, CISTR, CDCA3, ENO2,
SLCO1A2, LINC02372, HCAR3, MIR4472-2, ETFBKMT, SLCO1B1, HOXC12, SNORA53, LINC02909, LINC02450, LRRK2, MIR4498, CDKN1B, PRICKLE1, P2RX4, ACTR6, EIF4B, TMBIM6, DGKA, GLIPR1, LARP4, EIF2B1, SLC38A4, FOXJ2, SPSB2,
CLSTN3, MIR6502, ZNF740, SNRPF, DCP1B, CIT, LINC01257, GATC, LRRC10, SLC11A2, KLRK1, LLPH-DT, MAGOHB, FZD10-AS1, PPFIBP1, TMED2, C1RL, UTP20, MUC19, LINC02400, SRSF9, MIR7844, LINC00173, MIR3685, HOXC13-AS,
HOXC10, BCL2L14, SOX5, P2RX2, DTX1, SLC25A3, RECQL, ALDH2, AAAS, RERGL, CCDC38, METTL1, LINC02384, RMST, LOC100505978, DAO, DDX11-AS1, STAT6, MLF2, TMEM132D, SMARCD1, HMGA2, CORO1C, LOC101928597, USP30,
FMNL3, NANOG, TCTN2, LOC100129940, LRTM2, WBP11, LOC100507250, CLEC4D, OR6C68, THCAT155, LINC02405, RAD9B, CD27, ATP5MC2, LINC01479, RDH16, MIR26A2, NR2C1, MYL6B, LOC101928416, LINC00939, SLC15A5, LINC01234, KIF21A, ZNF891,
PHC1, MIR3913-2, APOLD1, GALNT4, KRT75, MBD6, HOXC4, BLOC1S1, IQSEC3, SLC2A3, KRT73-AS1, TMPRSS12, GNB3, KRT3, TBX5-AS1, BBS10, ACKR5, MIR1827, ARID2, LINC01490, MIR6074, TMPO-AS1, PRH2, GRIP1, H2AJ,
LOC101928937, MTERF2, TSPAN9, ZNF664, TMEM120B, NXPH4, GABARAPL1, TMEM132D-AS2, ATP6V0A2, SNORA9B, HOXC5, ABCD2, KCNA6, RXYLT1, LINC00941, KRT86, PHB2, IL31, CFAP54, FAM86FP, TIMELESS, SP7, RXYLT1-AS1, AMDHD1, SINHCAF,
CRADD, OR6C74, MIR6861, MGAT4C, PTPRB, PLBD1, LINC02350, BAZ2A, CTDSP2, PXN-AS1, TAS2R8, ALG10, SELPLG, KCNH3, SLC9A7P1, PPP1R12A, TMEM263, MIR1244-4, MIR1279, CLLU1, MIR613, CLIP1-AS1, SPRYD4, POU5F1P3, NT5DC3,
LRRC43, LINC00934, ATF7IP, TM7SF3, GPR19, SRGAP1, HIP1R, PYM1, WNT1, TROAP, RFLNA, CD27-AS1, E2F7, LOC643711, SCAF11, RAB21, ASIC1, SIRT4, ACSS3, CD4, PTPN11, FRS2, LINC01489, KLRC4, LHX5,
PRB1, MANSC1, PPP1R1A, GPRC5D, FKBP11, KLRC1, RBMS2, LINC02397, LINC02408, LTA4H, RAN, PZP, DRAM1, PTPN6, LIN7A, TUBA1C, DENR, ANKRD52, CACNA1C-IT2, C12orf75-AS1, MIR618, DENND5B-AS1, TAS2R9, KCTD10, HECTD4,
AEBP2, MIR1293, VSIG10, ACACB, LINC02398, ALDH1L2, EEF1AKMT3, LINC02423, ANKS1B, RPLP0, OR9K2, DUSP6, BCL7A, MIR3922, CLEC4A, KRAS, EPYC, LINC00485, HEBP1, GPRC5A, B3GNT4, LINC02441, PLEKHG6, RASSF9, PXN,
MIR617, INTS13, COX6A1, HSPB8, MYF6, WIF1, OR6C70, HSP90B1, TTC41P, LOC283335, RHEBL1, LINC02389, KERA, PSMD9, NUAK1, C1RL-AS1, CCDC91, MIR6758, TAS2R30, HOXC-AS2, DDX54, SLC2A14, WASHC4, LINC02451, ANHX,
SARNP, C1S, MYL6, GLS2, ASB8, FZD10, LYZ, CAPZA3, RNF10, CCND2, SNORA105C, CPNE8, ZNF641, SYCP3, ESPL1, TEAD4, COX14, PGAM1P5, ARHGAP9, DRC2, PRH1-PRR4, ENDOU, WNT5B, TMEM116, TMEM233
